Organism: Saccharomyces cerevisiae S288C
Source: Saccharomyces Genome Database phenotype annotations

Genes whose perturbation gives this phenotype (11):
- MATALPHA1 (transcriptional co-activator mating type protein alpha): conditional, classical genetics PMID:24173553
- MCM1 (transcription factor MCM1): reduction of function, classical genetics, fails to produce normal amounts of alpha factor PMID:3066908
- MFA1 (mating pheromone a): reduction of function, classical genetics PMID:16963638
- PGD1 (Pgd1p): null, classical genetics, alpha factor PMID:9409823
- PMR1 (Ca(2+)/Mn(2+)-transporting P-type ATPase PMR1): null, classical genetics, low Ca2+ medium (0.2 mM), alpha factor production reduced about 10-fold; suppressed by Ca2+ supplementation (10 mM) PMID:1379856
- RAM1 (protein farnesyltransferase): unspecified, classical genetics, a-factor production defective PMID:3552875
- RCE1 (CAAX prenyl protease): null, classical genetics PMID:9065405
- SEC3 (GTP-Rho binding exocyst subunit SEC3): conditional, classical genetics, reduced halo formation PMID:8889515
- STE14 (protein-S-isoprenylcysteine carboxyl O-methyltransferase): null, classical genetics, export of a-factor is defective PMID:8289819
- STE24 (zinc metalloprotease): null, classical genetics PMID:9065405
- STE4 (G protein subunit beta): conditional, classical genetics, elevated temperature (34°C), a-factor produced at levels that are 10-60% of those produced by wild-type cells PMID:6993497

Further genes annotated to more specific terms (6):
SIR3, SIR4, STE11, STE12, STE5, STE7

Phenotype: pheromone production: decreased
The production of mating pheromones.
Child terms with annotated genes: pheromone production: decreased (A-factor) (6)
